Organism: Homo sapiens
Source: miEAA, NPInter mature

microRNAs (17):
hsa-miR-105-3p, hsa-miR-1324, hsa-miR-136-3p, hsa-miR-146a-3p, hsa-miR-22-3p, hsa-miR-3145-3p, hsa-miR-4264, hsa-miR-4313, hsa-miR-515-3p, hsa-miR-519e-3p, hsa-miR-544a, hsa-miR-570-3p, hsa-miR-613, hsa-miR-769-3p, hsa-miR-891b, hsa-miR-922, hsa-miR-93-3p

microRNA set: BCAT1
